Organism: Mus musculus
Source: Enrichr library Allen Brain Atlas
Set type: genes expressed above or below the brain average in a brain structure
Resource: http://www.brain-map.org/

Up-regulated or higher (301):
Igf2, Rnf151, C1ORF174, Asf1a, Or5a1, Mttp, C11ORF53, Fgf9, Ankrd42, Ddx39b, C6ORF165, Edn3, Fam89b, Il10ra, Xirp2, Stat5b, Ffar2, Gtsf1, Jag1, Slc16a10, Arl10, Dpagt1, Lmbr1l, Spats1, Msx2,
Syt15, Sema3f, Iapp, Stard6, Nenf, Mme, Cd5, Tnrc6a, Sh3tc2, Mrpl12, Ythdf3, Guf1, Shd, Topbp1, Rbm44, Amhr2, Nme3, Pafah2, Mos, Sema4d, Etfdh, Bpifb3, C19ORF47, C6ORF211, Itgb6,
Rhod, Mpv17l2, C3ar1, Ube3d, Col9a1, Eps8l1, Alppl2, Rnf24, Dnajc24, Dmbt1, Galr1, Cdh3, Dcxr, Pla2g10, Rpia, Gpr107, Smad2, Ntng2, KIAA0355, Efcab5, Bpifb6, Gtpbp10, Slc30a5, Itpripl1, Il7,
Rbbp6, Neurog1, Rabgap1l, Dclre1b, G0s2, Dppa4, Tbx2, Alox5ap, Skic3, Izumo1r, Arhgap36, Magt1, Mov10l1, Vwa1, Styxl1, Ranbp17, Nek2, Pole3, Tifa, Mmp21, Plekha3, Pold1, Tnfrsf1a, Slc23a1, Hoxb8,
Cdk20, P2rx3, Wdr86, Chodl, Fabp5, Nucb2, Tmem19, Fat1, Abcc12, Cbx5, Aqp2, Ascl1, Btf3l4, Dhrs7c, Nphp1, Ddah1, Retreg1, Bcs1l, ZNF205, Cd8b1, Lgi4, Azgp1, Rfc1, Gnai2, Gcgr,
Treml1, Il17rd, Lrrc42, Rbbp9, C1qtnf3, Kif2c, Pcdhb3, Spata6, Scara5, Zfp618, Magea10, Mmp13, Aspn, Eddm3b, Cftr, Adra2a, Aldh1l1, Rnase10, Arrdc5, Fcrl5, Adamts1, Wipi1, Gfra3, Get3, Ing4,
Hycc1, Muc13, Rbm4, Tmc3, Sncaip, Wdr6, Dusp19, Cabyr, Pnck, Tent5a, Vsig8, Cdc42ep2, Lap3, Arhgap22, Cd200r1, Loxl3, Wee2, Gadd45b, Macrod1, Parp3, Gkap1, DYNLT1, Pitx2, Sft2d2, Luc7l,
Otx1, Kat14, Tac2, Vash2, C11ORF52, Fbln1, Slc9a6, Catsperg2, Adcyap1, Sema3d, Tmprss3, Slc39a2, Zbtb44, Agmat, Alg2, Myl6b, Insl5, Itm2a, Pcsk1, Tshr, Shisa4, Igsf6, Adgrg1, Sp1, Cwc15,
Nudt1, Cdh23, P2rx1, Npc2, Slc25a38, Gpn3, Lair1, Alg8, Nts, Tmub1, Tigd2, Hhipl1, Isl2, Bpifa2, Dera, Dclk1, Lmo1, Or10v1, Ankrd49, Ccdc7a, Tacr3, Chst3, Nfatc2, Slc6a16, Rfx4,
Areg, Vmo1, Slc6a3, P2ry10, Tbxas1, Wfdc5, Pip, Ydjc, Rab8a, Pmch, Gng2, Xpa, KIAA1024L, Ccdc82, Capn13, Mylk, Armcx3, Flii, Fbxl4, Jarid2, Smurf1, Bhlha15, Galk1, Nbr1, Leng1,
Tmc2, Eaf2, Or1q1, Il10, Slc3a1, Pik3c2a, Hcrt, Baiap2l1, Cwc25, Ldoc1, Cenpk, Gpr62, Arl6, Krt14, Art4, Ergic2, Rrs1, Trhr, Slc7a6, Chsy1, Sgca, Ighmbp2, Aff4, Ung, Duox1,
Thap4, Dcaf10, Lbh, Clcf1, Cnot10, Tor1b, N4bp1, Icam4, UGT1A4, Apln, Qpct, Rbmx2, Enox2, Ccdc93, Tnfrsf17, Rhebl1, Mgp, Ercc4, Hsdl1, Chaf1a, Tyrp1, Gabrp, Hdc, Hsd3b2, Them5,
Dennd1b

Down-regulated or lower (300):
Abcg8 Adgrb1 Adgrg4 Adnp Adprhl1 Agrp Agxt2 Prg3 Akr7a5 Ambp Ankrd34a Ankrd34c Apobr Arl11 Armc10 Aspm Atg12 Atg5 Atp10a Atp9b Atpsckmt B3galt1 B3gnt7 Bin3 C11ORF86
C12ORF42 C12ORF60 C17ORF89 C4ORF17 C4ORF36 C6ORF118 Ca7 Casp2 Catsper1 Ccdc134 Ccdc18 Ccdc27 Ccdc90b Ccdc97 Ccnj Cd207 Cd72 Cdc26 Cdk5 Cep55 Cggbp1 Chm Chst14 Cimap1a Cklf
Clybl CMTM2 Cnot8 Col27a1 Col4a6 Col5a3 Cox18 Csgalnact1 Cspp1 Cyb5r4 Ddx49 Dennd3 Dhx32 Dlg5 Dlgap5 Dnase1l1 Dppa2 Drc10 Dtl Dtnbp1 Dus4l Dync2i1 Eef1akmt2 Eml1 Etfb
Exoc5 Exoc8 Fam91a1 Fbxl17 Fermt1 Fibcd1 Fmo4 Foxd4 Foxi3 Foxn2 Fras1 Galc Garin5a Gas2l1 Gas2l3 Gatad1 Gcc1 Gemin7 Gfod1 Gfral Gipr Gmppb Gnl3 Gon4l Gpr15
Grb14 Greb1l Grik4 Grip1 Grm6 Grpel2 Grsf1 Gsc Gtsf1l Hao2 Hdx Hoxa7 Hps1 Hps4 Hrh1 Hyal2 Iah1 Ibsp Ifne Ift46 Igf2r Il1rapl2 Il36g Ing2 Ing5
Insc Ints4 Isx Itpr1 Jmjd1c Jund Katna1 Kcnab1 Kcp Kctd17 KIAA0101 KIAA1377 Kif21b Kif9 Klhl14 Krt82 Ksr1 L3mbtl3 Laptm4b Layn Lemd3 Lif LOC100652824 LOC102288414 Lrriq1
Ltc4s Ly6g5c Lypd5 Map2k2 Marchf3 Marveld3 Mdc1 Med21 Metap1 Mfsd12 Mill2 Minpp1 Mms22l Mob3a Morc4 MRGPRX4 Mrps24 Msgn1 Mthfs Mtpap Mtrf1l Mxd1 Mycbp Myh9 Mylpf
Nanog Ncbp2 Neb Nhs Npvf Nt5c2 Nt5m Ntaq1 Nup153 Nus1 Ogfod2 Opcml Or13j1 Or51i2 Osbpl1a Otog Otud6a Pabpc5 Pacsin3 Patl2 Pcdha7 Pcgf3 Pdap1 Pds5a Pdx1
Pex11b Pfdn4 Pias3 Pigm Pigx Pik3cb Pjvk Pkd1l2 Plac8l1 Pnliprp2 Pno1 Poll Polr2e Polr2g Ppp1r3d Prkx Prph2 Prpsap1 Psmd12 Pus7l Pygm Qtrt1 Ralgapb Rbbp4 Rcl1
Recql5 Rfxank Rhobtb2 Rhot1 Rnf20 Rnf217 Rnf7 Rnft2 Rpp25 Rpp40 Rpusd3 Rwdd3 Scn10a Sema3g Serac1 Serpina7 Setdb1 Sin3a Sit1 Slc25a44 Slc35f3 Slc6a2 SLCO6A1 Smad1 Smagp
Smc6 Smtnl2 Smurf2 Snx33 Snx5 Socs3 Sox5 Spen Srsf11 Ss18 Suox Taf11 Tarm1 Tas2r138 Tbc1d7 Tbl1x Tbx10 Tesk1 Tex22 Tm4sf20 TMEM110-MUSTN1 Tmem135 Tmem74 Trim10 Trim8
Trmt112 Tsen34 Tspan5 Tubgcp4 Tysnd1 Ube2u Umodl1 Vhl Vps25 Vps36 Wdr12 Wiz Xrra1 Zbtb16 Zcchc3 Zdhhc21 Zfp2 Zfp3 Zfp341 Zfp652 Zfp667 Zfp697 ZNF180 Znhit2 Zpld1

Set: Parasubthalamic nucleus
